Transcription factor: SCC2 (cohesin-loading factor complex subunit SCC2)
Species: Saccharomyces cerevisiae
Database: TFLink, small- and large-scale evidence

Targets (810):
AAC3, AAR2, AAT2, ACH1, ACO1, ACS2, ADA2, ADE16, ADH1, ADK1, ADO1, ADP1, ADY2, ADY4, AGE1, AHC1, AIM14, AIM18, AIM25, AIM29, AIM3, AIM33, AIM34, AIM36, AIM44,
ALD5, ALG6, APE2, API2, APL4, APM2, APM4, APQ13, ARA2, ARG80, ARH1, ARP1, ASH1, ASI1, ASI3, ASK1, ASN1, ASN2, AST2, ATG11, ATG22, ATG27, ATG41, ATO2, ATP1,
ATP25, AVT1, AVT6, AVT7, BAG7, BAT1, BAT2, BBC1, BCH2, BCS1, BER1, BIG1, BMT5, BMT6, BNI5, BRP1, BTT1, BUD20, BUD22, BUD27, BUD31, BUG1, BUR6, CAD1, CAF130,
CAF40, CBT1, CCE1, CCW12, CDC14, CDC20, CDC26, CDC3, CDC48, CFT1, CGR1, CHS7, CIN2, CIT1, CIT3, CLD1, CMS1, CNA1, COA3, COG2, COG6, COQ10, COR1, CPA1, CRR1,
CSI1, CSM4, CSR2, CTF13, CTF4, CTK1, CTR2, CTR3, CUE5, CUL3, CUS1, CWC2, CWC25, CYC7, DAD2, DBR1, DCV1, DET1, DFR1, DHR2, DIA4, DIP5, DLD2, DLS1, DOM34,
DPH6, DSN1, DUF1, DUG1, DUR1, DYN2, EBP2, EBS1, ECM12, ECM13, ECM15, ECM29, ECM32, ECM33, ECM5, ECM9, EDC2, EDS1, EFM5, EGH1, EMC6, EMG1, ENV9, ERG11, ERG12,
ERG26, ERG9, EST3, ETT1, FAA2, FAS2, FCY21, FDH1, FEX1, FEX2, FIG1, FIP1, FKS1, FLX1, FMP23, FMP25, FMP33, FOB1, FRD1, FRE1, FRE5, FRE8, FRK1, FSF1, FUN19,
FYV12, GAL1, GAL10, GAL11, GAS1, GAT4, GCN20, GCN4, GDI1, GEP3, GID7, GIN4, GIP2, GIS4, GLD1, GLE1, GLK1, GLN3, GLN4, GNP1, GPA1, GPC1, GPI16, GRX3, GTF1,
GTT3, GUK1, GUT1, HAA1, HAM1, HAP1, HCA4, HCH1, HEF3, HEM12, HEM4, HFA1, HHF1, HHT1, HIF1, HIS1, HIS2, HIS7, HIT1, HMG1, HMS2, HOS2, HRR25, HSC82, HSF1,
HSP12, HSP31, HST3, HTA2, HTB2, HUG1, HUL5, HXT13, HXT5, HYM1, HYP2, ICL1, IDH1, IDP3, IMD2, IME2, IME4, IMH1, IML3, IMO32, INA17, INH1, INP2, INP51, INP54,
IPI3, IQG1, IRC13, IRC22, IRC8, IRC9, IRR1, ISC10, ISD11, IZH4, JJJ2, KAR2, KIC1, KIP1, KNS1, KRE29, KRE6, KTI11, LAG2, LCB3, LCP5, LDB16, LEU1, LEU2, LEU5,
LIP5, LOC1, LOT6, LRE1, LRO1, LRS4, LSM3, LSO1, LTE1, LYS9, MAD1, MAD3, MAK3, MAM33, MAS1, MBB1, MCA1, MCD1, MCM3, MDJ1, MDM31, MDM38, MDV1, MEH1, MEK1,
MET14, MET17, MET6, MF(ALPHA)2, MGR1, MGR2, MHO1, MIC19, MID1, MIL1, MIM1, MLH2, MLP2, MMS4, MMT1, MNL1, MNN1, MNT3, MOB2, MON2, MPC2, MPP10, MPS2, MPS3, MPT5,
MRH1, MRN1, MRP13, MRPL10, MRPL3, MRPL39, MRPL4, MRPL44, MRPS35, MRX11, MRX12, MRX6, MSH4, MSL1, MSN1, MSS1, MSY1, MTC7, MTL1, MTQ1, MTR2, MVP1, NAM2, NAP1, NAT3,
NAT4, NCB2, NCE103, NDL1, NDT80, NEJ1, NFI1, NFU1, NHP6A, NHX1, NIC96, NIF3, NIT2, NIT3, NKP2, NMA1, NOC3, NOC4, NOP53, NOP9, NOT5, NPR3, NTC20, NTE1, NTG1,
NUM1, NUP192, NUP60, NVJ2, OCA5, OPY1, OSH6, OSH7, PAI3, PAM18, PAN1, PAR32, PAU15, PAU20, PBN1, PCI8, PCL1, PCL10, PCP1, PDC1, PDS5, PDX3, PEP5, PES4, PET123,
PET54, PET8, PEX1, PEX10, PEX27, PEX31, PFF1, PFK1, PGI1, PGK1, PGM1, PGS1, PHO23, PHO4, PHO86, PHO90, PKH2, PMA1, PMD1, PMP2, PMU1, POG1, POL32, POL4, POL5,
POM152, PPH21, PPT1, PRE1, PRE8, PRI1, PRK1, PRM9, PRO1, PRP28, PRP6, PRR1, PRS1, PRX1, PSH1, PTC1, PTM1, PTP3, PTR3, PUB1, PUS9, PUT1, QCR10, QDR3, RAD5,
RAD7, RAP1, RBA50, RCK1, RCN1, RCR1, RDI1, REB1, REC8, REG2, RER1, RFA1, RFC3, RGI2, RGS2, RIA1, RIM2, RIM21, RIM4, RIM8, RKR1, RLP24, RMD6, RML2, RNH203,
ROG1, ROX3, RPA135, RPA34, RPB11, RPC17, RPC31, RPE1, RPL11A, RPL11B, RPL12A, RPL12B, RPL13A, RPL13B, RPL14A, RPL16A, RPL16B, RPL17A, RPL19A, RPL19B, RPL20A, RPL20B, RPL21A, RPL23A, RPL23B,
RPL24A, RPL24B, RPL25, RPL26A, RPL27A, RPL27B, RPL29, RPL2A, RPL2B, RPL3, RPL30, RPL31A, RPL31B, RPL32, RPL33A, RPL33B, RPL34A, RPL34B, RPL36B, RPL37A, RPL38, RPL39, RPL40A, RPL41B, RPL42A,
RPL42B, RPL6A, RPL6B, RPL7A, RPL7B, RPN11, RPN4, RPS0A, RPS0B, RPS11A, RPS11B, RPS14B, RPS16A, RPS16B, RPS17A, RPS17B, RPS18A, RPS18B, RPS19B, RPS1B, RPS21B, RPS22A, RPS23A, RPS23B, RPS24A,
RPS24B, RPS25B, RPS26A, RPS26B, RPS27B, RPS29B, RPS30B, RPS4A, RPS4B, RPS5, RPS6A, RPS6B, RPS8A, RPS8B, RPT2, RRG1, RRG9, RRM3, RRP12, RRP6, RRS1, RRT15, RRT5, RSB1, RSM26,
RTA1, RTC6, RTN1, RTS2, RXT3, SBA1, SBH2, SDH4, SEC21, SEC28, SEC39, SEC4, SEC59, SEC6, SEC7, SEC8, SEG1, SEM1, SEN2, SEN34, SER1, SER3, SET5, SFK1, SGD1,
SGN1, SGO1, SGS1, SGT2, SIN3, SIP18, SIS2, SKG3, SKP2, SLA2, SLM4, SLM5, SLN1, SLO1, SLS1, SLU7, SLX5, SLX8, SLY1, SMC2, SMC6, SML1, SMT3, SNA2, SNF12,
SNF3, SNF8, SNG1, SNU13, SNX4, SOF1, SOL3, SOP4, SPA2, SPB1, SPB4, SPC3, SPE2, SPG5, SPO19, SPO7, SPR28, SPR3, SPT7, SRF1, SRL1, SSA2, SSA4, SSC1, SSH1,
SSM4, SSN8, SSP120, SST2, STB1, STE6, STI1, STP22, STR3, SWC4, SYO1, TAD2, TAH11, TAL1, TCA17, TCB1, TCM62, TDA1, TDA3, TDH3, TEM1, TEN1, TFA2, TFC3, THG1,
THI22, THI3, THI4, THI74, TIF4631, TIM13, TIM9, TIP1, TIR3, TMA10, TMA20, TMT1, TOG1, TOP1, TOS2, TOS4, TPI1, TPK2, TPN1, TRF5, TRM12, TRP3, TRR1, TRS31, TRX1,
TSR1, TSR2, TSR4, TTI1, TUB3, TUL1, TY1A-A, TY1A-BL, TY1A-DR2, TY1A-DR4, TY1A-GR3, TY1A-LR3, TY1A-ML1, TY1A-ML2, TY1A-MR1, TY1A-NL1, TY1A-OR, TY1A-PL, TY1A-PR1, TY1A-PR3, TY1B-BL, TY1B-DR4, TY1B-GR3, TY1B-LR3, TY1B-ML1,
TY1B-ML2, TY1B-MR1, TY1B-NL1, TY1B-OR, TY1B-PL, TY1B-PR1, TY1B-PR3, TY2A-DR1, TY2A-DR2, TY2A-DR3, TY2A-F, TY2A-GR2, TY2A-OR1, TY2B-DR1, TY2B-DR2, TY2B-DR3, TY2B-F, TY2B-GR2, TY2B-OR1, TY4A-J, TYE7, UAF30, UBA1, UBC8, UBI4,
UBP3, UBP9, UBR1, UBX6, UFO1, UGO1, UIP5, UME1, URA4, URE2, UTH1, UTP13, UTP15, UTP20, UTP22, UTP5, UTP6, UTR5, VHS2, VID27, VLD1, VMA3, VMA5, VMA6, VMA7,
VMA9, VPH2, VPS1, VPS24, VPS27, VPS53, VPS71, VPS73, VPS8, WBP1, WSC3, WSC4, XDJ1, YAP1801, YCS4, YGK1, YGK3, YHM2, YIG1, YIP5, YML6, YNG2, YOS1, YPP1, YPS3,
YPT7, YRA2, YRF1-6, YRO2, YTM1, YVC1, ZEO1, ZRG8, ZRT1, ZTA1
